Organism: Homo sapiens
Source: miEAA, NPInter precursor

microRNAs (2):
hsa-mir-1260b hsa-mir-99a

microRNA set: RPL36A
